Organism: Drosophila melanogaster
Source: Gene Ontology annotations
Aspect: biological process
Evidence codes: IBA biological aspect of ancestor; IDA direct assay; IEA electronic annotation; IMP mutant phenotype; ISS sequence or structural similarity

Genes annotated directly (10):
- fwd (four wheel drive): involved in, IEA; IBA
- PIP4K (Phosphatidylinositol 5-phosphate 4-kinase): involved in, IDA PMID:23530222; IDA PMID:23758345; IDA PMID:31091438; IBA
- fab1 (fab1 kinase): involved in, IMP PMID:16837550; IBA
- Pi3K59F (Phosphatidylinositol 3-kinase 59F): involved in, IDA PMID:9032475; IEA; ISS PMID:9255069
- Ip6k (Inositol hexakisphosphate kinase): involved in, IBA; ISS PMID:15322119
- Pi3K68D (Phosphatidylinositol 3-kinase 68D): involved in, IDA PMID:8749393; IEA
- Pi3K21B (Pi3K21B): involved in, IDA PMID:8978685; IDA PMID:9169420
- Pi4KIIIalpha (Phosphatidylinositol 4-kinase III alpha): involved in, IMP PMID:24413170; IEA; IBA
- Pi3K92E (Phosphatidylinositol 3-kinase 92E): involved in, IDA PMID:8978685; IDA PMID:9169420; IEA
- Pi4KIIalpha (Phosphatidylinositol 4-kinase II alpha): involved in, IDA PMID:12215430; IBA; IEA

Genes annotated directly: involved in, IBA (6):
Hyccin, IP3K2, PIP5K59B, IP3K1, sktl, Ttc7

Genes annotated directly: involved in, IEA (6):
CG17026, CG17029, CG17028, CG9391, CG9389, CG17027

Further genes annotated to more specific terms (6):
Atg14, Atg6, CG42271, FIG4, Uvrag, Vps15

GO term: phosphatidylinositol phosphate biosynthetic process
The chemical reactions and pathways resulting in the formation of phosphatidylinositol phosphate.
Identifier: GO:0046854
Synonyms: phosphatidylinositol phosphate biosynthesis; PIP biosynthesis; PtdInsP biosynthesis
Parent terms: is a glycerophospholipid biosynthetic process
Child terms with annotated genes: phosphatidylinositol-3-phosphate biosynthetic process (9)
